transmedullary Y neuron TmY12
Drosophila melanogaster, Alliance of Genome Resources curated wild-type expression

Transmedullary Y neuron that terminates in lobula layer 3 and lobula plate layer 1. It displays arborizations in medulla layers M2, M3 and M9. It is a cholinergic neuron (Varija Raghu et al., 2011).

Identifier: FBbt:00110076
Synonyms: TmY12
Parent terms: is a transmedullary Y neuron; is a adult cholinergic neuron

Genes expressed here (1):
- ChAT (Choline acetyltransferase): (adult stage, in situ reporter) PMID:21120933
